Organism: Gallus gallus
Source: Gene Ontology annotations
Aspect: biological process
Evidence codes: IBA biological aspect of ancestor

Genes annotated directly (2):
- TH (tyrosine hydroxylase): involved in, IBA
- THL (tyrosine hydroxylase): involved in, IBA

Further genes annotated to more specific terms (1):
OXTR

GO term: mating behavior
The behavioral interactions between organisms for the purpose of mating, or sexual reproduction resulting in the formation of zygotes.
Identifier: GO:0007617
Synonyms: mating behaviour
Parent terms: is a reproductive behavior
Child terms with annotated genes: female mating behavior (1)
